Set: protein demethylation (GO:0006482)
Species: Danio rerio
Database: FishEnrichr library GO Biological Process GeneRIF
Set type: genes linked to the term through PubMed papers that mention both

Genes (11):
- pou6f2 (POU class 6 homeobox 2)
- 192346
- mbd4 (methyl-CpG binding domain protein 4)
- tet3 (tet methylcytosine dioxygenase 3)
- aicda (activation induced cytidine deaminase)
- kdm6ba (lysine demethylase 6Ba)
- kdm6bb (lysine demethylase 6B b)
- alkbh5 (alkB homolog 5, RNA demethylase)
- unga (uracil DNA glycosylase a)
- tet2 (tet methylcytosine dioxygenase 2)
- ube2ia (ubiquitin-conjugating enzyme E2Ia)
